Organism: Homo sapiens
Source: miEAA, HMDD precursor

microRNAs (6):
- hsa-mir-383
- hsa-mir-221
- hsa-mir-34a
- hsa-mir-29a
- hsa-mir-142
- hsa-mir-20a

microRNA set: Vasculitis
